Organism: Homo sapiens
Source: miEAA, NPInter precursor

microRNAs (3):
- hsa-mir-137
- hsa-mir-148b
- hsa-mir-210

microRNA set: NONHSAG023081
